FOS (Fos proto-oncogene, AP-1 transcription factor subunit) (part 6 of 9)
Homo sapiens, GTRD 20.06

Method: at least one ChIP-seq meta-cluster of the factor in the promoter, -1000 to +100 bp from the transcription start site

Bound genes, continued:
ITCH, ITFG1, ITFG2, ITFG2-AS1, ITGA1, ITGA10, ITGA11, ITGA2B, ITGA3, ITGA4, ITGA5, ITGA7, ITGA8, ITGA9, ITGA9-AS1, ITGAE, ITGAL, ITGAM, ITGAV, ITGAX, ITGB1, ITGB1-DT, ITGB1BP1, ITGB1BP2, ITGB3BP,
ITGB4, ITGB5, ITGB6, ITGB7, ITGB8, ITGBL1, ITIH1, ITIH4, ITIH5, ITK, ITLN1, ITLN2, ITM2A, ITM2B, ITM2C, ITPK1, ITPKA, ITPKB, ITPKB-IT1, ITPKC, ITPR1, ITPR1-DT, ITPR2, ITPR3, ITPRID1,
ITPRID2, ITPRIP, ITSN1, ITSN2, IVD, IVL, IVNS1ABP, IWS1, IZUMO1, IZUMO1R, IZUMO4, JADE1, JADE2, JADE3, JAG1, JAGN1, JAK1, JAK2, JAK3, JAKMIP1, JAKMIP1-DT, JAKMIP2, JAKMIP2-AS1, JAM2, JAM3,
JAML, JARID2, JARID2-AS1, JAZF1, JCAD, JCHAIN, JDP2, JKAMP, JMJD1C, JMJD4, JMJD6, JMJD7, JMJD7-PLA2G4B, JMJD8, JMY, JOSD1, JOSD2, JPH1, JPH2, JPH4, JPT1, JPT2, JPX, JRK, JRKL,
JSRP1, JTB, JTB-DT, JTBP1, JUN, JUNB, JUND, JUP, KALRN, KANK1, KANK1-AS1, KANK2, KANK3, KANSL1, KANSL1-AS1, KANSL1L, KANSL2, KANSL3, KANTR, KARS1, KAT14, KAT2A, KAT2B, KAT5, KAT6A,
KAT6B, KAT7, KAT7P1, KAT8, KATNA1, KATNAL1, KATNAL2, KATNB1, KATNBL1, KATNBL1P5, KATNIP, KAZALD1, KAZALD1-DT, KAZN, KAZN-AS1, KBTBD11-AS1, KBTBD11-OT1, KBTBD12, KBTBD13, KBTBD2, KBTBD3, KBTBD4, KBTBD6, KBTBD6-DT, KBTBD7,
KBTBD8, KC877392.1, KCNA3, KCNAB1, KCNAB2, KCNAB3, KCNB1, KCNC3, KCNC4, KCNC4-DT, KCND2, KCNE1, KCNE5, KCNF1, KCNG3, KCNH1, KCNH3, KCNH4, KCNIP1-OT1, KCNIP2, KCNIP2-AS1, KCNIP3, KCNIP4, KCNJ1, KCNJ10,
KCNJ15, KCNJ4, KCNJ5, KCNJ5-AS1, KCNJ8, KCNK1, KCNK15, KCNK3, KCNK4-CATSPERZ, KCNK5, KCNK6, KCNK7, KCNK9, KCNMA1, KCNMA1-AS2, KCNMB3, KCNMB4, KCNN2, KCNN3, KCNN4, KCNQ1, KCNQ1OT1, KCNQ2, KCNQ4, KCNQ5-AS1,
KCNT1, KCNT2, KCNV1, KCP, KCTD1, KCTD10, KCTD11, KCTD12, KCTD13, KCTD14, KCTD15, KCTD16, KCTD18, KCTD2, KCTD20, KCTD21, KCTD21-AS1, KCTD3, KCTD5, KCTD6, KCTD7, KCTD9, KDELR1, KDELR2, KDELR3,
KDM1A, KDM1B, KDM2A, KDM2B, KDM3A, KDM3B, KDM4A, KDM4B, KDM4C, KDM4D, KDM5A, KDM5B, KDM5C, KDM6A, KDM6B, KDM7A, KDM7A-DT, KDM8, KDSR, KDSR-DT, KEAP1, KEL, KERA, KF456478.1, KGD4,
KHDC1, KHDC1L, KHDC4, KHDRBS1, KHDRBS2, KHDRBS3, KHK, KHNYN, KHSRP, KIAA0040, KIAA0232, KIAA0319, KIAA0319L, KIAA0408, KIAA0513, KIAA0586, KIAA0753, KIAA0825, KIAA0930, KIAA1143, KIAA1191, KIAA1191P2, KIAA1217, KIAA1328, KIAA1586,
KIAA1671, KIAA1671-AS1, KIAA1958, KIAA2012, KIAA2013, KIAA2013P1, KICS2, KIDINS220, KIF11, KIF13A, KIF14, KIF15, KIF16B, KIF17, KIF18A, KIF18B, KIF1A, KIF1B, KIF1C, KIF20A, KIF20B, KIF21A, KIF22, KIF23, KIF23-AS1,
KIF26B, KIF27, KIF2A, KIF2C, KIF3A, KIF3B, KIF3C, KIF4A, KIF5A, KIF5B, KIF6, KIF9, KIFAP3, KIFBP, KIFC1, KIFC3, KILH, KIN, KIR3DP1, KIRREL1, KIRREL3, KIZ, KLC1, KLC2, KLC4,
KLF1, KLF10, KLF11, KLF13, KLF14, KLF15, KLF16, KLF17P2, KLF2, KLF2-DT, KLF3, KLF4, KLF5, KLF6, KLF7, KLHDC1, KLHDC10, KLHDC2, KLHDC3, KLHDC4, KLHDC7A, KLHDC7B-DT, KLHDC8A, KLHDC9, KLHL10,
KLHL11, KLHL12, KLHL13, KLHL17, KLHL18, KLHL2, KLHL20, KLHL21, KLHL22, KLHL24, KLHL25, KLHL25P1, KLHL26, KLHL27, KLHL28, KLHL29, KLHL3, KLHL32, KLHL33, KLHL35, KLHL38, KLHL4, KLHL41, KLHL42, KLHL5,
KLHL6, KLHL6-AS1, KLHL7, KLHL8, KLHL9, KLK10, KLK14, KLK2, KLK4, KLK6, KLK8, KLK9, KLKB1, KLKP1, KLLN, KLRC1, KLRC2, KLRC4, KLRD1, KLRF2, KLRG1, KLRK1, KMO, KMT2A, KMT2B,
KMT2C, KMT2D, KMT2E, KMT5A, KMT5B, KMT5C, KNL1, KNSTRN, KNTC1, KPNA1, KPNA2, KPNA2P1, KPNA3, KPNA4, KPNA5, KPNA6, KPNA7, KPNB1, KPNB1-DT, KPTN, KRABD1, KRABD3, KRABD4, KRABD5, KRAS,
KRCC1, KREMEN1, KREMEN2, KRI1, KRIT1, KRR1, KRT10-AS1, KRT13, KRT14, KRT15, KRT16, KRT17, KRT18, KRT18P46, KRT18P53, KRT18P68, KRT19, KRT19P1, KRT19P2, KRT223P, KRT23, KRT25, KRT27, KRT34, KRT36,
KRT39, KRT5, KRT6A, KRT6B, KRT6C, KRT7, KRT7-AS, KRT73, KRT75, KRT77, KRT78, KRT8, KRT80, KRT87P, KRT8P12, KRT8P15, KRT8P28, KRTAP1-5, KRTAP10-11, KRTAP10-4, KRTAP12-2, KRTAP19-3, KRTAP19-5, KRTAP2-3, KRTAP2-4,
KRTAP21-3, KRTAP27-1, KRTAP3-1, KRTAP4-1, KRTAP4-2, KRTAP4-6, KRTAP4-7, KRTAP4-8, KRTAP4-9, KRTAP5-5, KRTAP5-AS1, KRTCAP2, KRTCAP3, KRTDAP, KSR1, KTI12, KTN1, KU-MEL-3, KXD1, KY, KYAT1, KYAT3, L2HGDH, L34079.3, L3HYPDH,
L3MBTL1, L3MBTL2, L3MBTL3, L3MBTL4-AS1, LACC1, LACRT, LACTB, LACTB2, LACTB2-AS1, LACTBL1, LAD1, LAG3, LAIR1, LALBA, LAMA1, LAMA2, LAMA3, LAMA4, LAMA5, LAMA5-AS1, LAMB1, LAMB2, LAMB3, LAMB4, LAMC1,
LAMC2, LAMP1, LAMP3, LAMTOR1, LAMTOR2, LAMTOR3, LAMTOR4, LAMTOR5, LAMTOR5-AS1, LANCL1, LANCL2, LAP3, LAPTM4A, LAPTM4B, LAPTM5, LARGE1, LARGE2, LARP1, LARP1B, LARP1BP2, LARP4, LARP4B, LARP6, LARP7, LARP7P1,
LARS1, LARS2, LAS1L, LASP1, LAT, LAT2, LATS1, LATS2, LAX1, LAYN, LBH, LBHD1, LBR, LBX2, LBX2-AS1, LCA5, LCA5L, LCDR, LCE1B, LCE1C, LCE1E, LCE2A, LCE3D, LCE3E, LCEP1,
LCEP2, LCIIAR, LCK, LCLAT1, LCMT1, LCMT1-AS1, LCMT1-AS2, LCMT2, LCN12, LCN15, LCN2, LCNL1, LCOR, LCORL, LCP1, LCP2, LCT-AS1, LCTL, LDAF1, LDAH, LDB1, LDB2, LDB3, LDC1P, LDHA,
LDHB, LDHBP1, LDHD, LDLR, LDLRAD1, LDLRAD4, LDLRAD4-AS1, LDLRAP1, LEAP2, LEF1, LEF1-AS1, LEFTY2, LEKR1, LEMD1, LEMD1-AS1, LEMD2, LEMD3, LENEP, LENG1, LENG8, LENG8-AS1, LENG9, LEO1, LEPR, LEPROT,
LEPROTL1, LETM1, LETM1P1, LETM2, LETMD1, LFNG, LGALS1, LGALS12, LGALS2, LGALS3, LGALS3BP, LGALS4, LGALS7, LGALS8, LGALS8-AS1, LGALS9, LGALSL, LGI1, LGI3, LGI4, LGMN, LGR4, LGR5, LGR6, LHB,
LHCGR, LHFPL2, LHFPL3-AS1, LHFPL4, LHFPL5, LHFPL6, LHX4, LHX6, LIAS, LIF, LIF-AS2, LIFR, LIG1, LIG3, LIG4, LILRA1, LILRA2, LILRA4, LILRA5, LILRB1, LILRB2, LILRB4, LIMA1, LIMCH1, LIMD1,
LIMD2, LIME1, LIMK1, LIMK2, LIMS1, LIMS1-AS1, LIMS2, LIN37, LIN52, LIN54, LIN7B, LIN7C, LIN9, LINC-PINT, LINC00028, LINC00051, LINC00112, LINC00158, LINC00161, LINC00163, LINC00173, LINC00174, LINC00184, LINC00208, LINC00210,
LINC00222, LINC00229, LINC00237, LINC00239, LINC00240, LINC00251, LINC00254, LINC00261, LINC00283, LINC00293, LINC00301, LINC00304, LINC00310, LINC00311, LINC00316, LINC00327, LINC00339, LINC00355, LINC00365, LINC00393, LINC00396, LINC00426, LINC00454, LINC00460, LINC00462,
LINC00466, LINC00467, LINC00471, LINC00472, LINC00474, LINC00479, LINC00484, LINC00486, LINC00488, LINC00499, LINC00501, LINC00504, LINC00513, LINC00520, LINC00528, LINC00536, LINC00547, LINC00561, LINC00574, LINC00589, LINC00592, LINC00601, LINC00607, LINC00609, LINC00616,
LINC00620, LINC00624, LINC00632, LINC00635, LINC00639, LINC00642, LINC00652, LINC00654, LINC00656, LINC00658, LINC00662, LINC00664, LINC00665, LINC00667, LINC00670, LINC00676, LINC00680, LINC00682, LINC00685, LINC00687, LINC00690, LINC00706, LINC00707, LINC00838, LINC00839,
LINC00847, LINC00850, LINC00856, LINC00857, LINC00861, LINC00863, LINC00869, LINC00870, LINC00877, LINC00880, LINC00881, LINC00886, LINC00896, LINC00901, LINC00908, LINC00910, LINC00921, LINC00922, LINC00927, LINC00933, LINC00934, LINC00940, LINC00941, LINC00958, LINC00964,
LINC00968, LINC00971, LINC00973, LINC00993, LINC01010, LINC01011, LINC01013, LINC01014, LINC01016, LINC01020, LINC01074, LINC01089, LINC01091, LINC01093, LINC01098, LINC01104, LINC01108, LINC01111, LINC01115, LINC01121, LINC01124, LINC01126, LINC01128, LINC01132, LINC01133,
LINC01134, LINC01144, LINC01164, LINC01169, LINC01177, LINC01179, LINC01195, LINC01204, LINC01206, LINC01215, LINC01224, LINC01227, LINC01229, LINC01233, LINC01234, LINC01235, LINC01239, LINC01252, LINC01255, LINC01257, LINC01258, LINC01260, LINC01270, LINC01271, LINC01273,
LINC01275, LINC01276, LINC01283, LINC01291, LINC01300, LINC01303, LINC01315, LINC01336, LINC01347, LINC01348, LINC01350, LINC01353, LINC01354, LINC01359, LINC01362, LINC01363, LINC01366, LINC01376, LINC01391, LINC01392, LINC01399, LINC01404, LINC01409, LINC01411, LINC01425,
LINC01426, LINC01427, LINC01431, LINC01433, LINC01436, LINC01443, LINC01444, LINC01446, LINC01447, LINC01449, LINC01451, LINC01455, LINC01460, LINC01470, LINC01480, LINC01482, LINC01483, LINC01484, LINC01485, LINC01498, LINC01502, LINC01503, LINC01504, LINC01506, LINC01511,
LINC01513, LINC01518, LINC01524, LINC01526, LINC01531, LINC01535, LINC01537, LINC01547, LINC01549, LINC01550, LINC01551, LINC01559, LINC01562, LINC01563, LINC01565, LINC01567, LINC01569, LINC01572, LINC01574, LINC01582, LINC01585, LINC01589, LINC01592, LINC01593, LINC01600,
LINC01605, LINC01607, LINC01619, LINC01623, LINC01629, LINC01635, LINC01637, LINC01638, LINC01639, LINC01640, LINC01664, LINC01671, LINC01679, LINC01686, LINC01689, LINC01690, LINC01694, LINC01696, LINC01703, LINC01704, LINC01708, LINC01711, LINC01716, LINC01728, LINC01730,
LINC01742, LINC01751, LINC01756, LINC01758, LINC01762, LINC01767, LINC01770, LINC01775, LINC01776, LINC01777, LINC01778, LINC01779, LINC01780, LINC01781, LINC01782, LINC01787, LINC01790, LINC01797, LINC01802, LINC01805, LINC01807, LINC01812, LINC01816, LINC01823, LINC01826,
LINC01827, LINC01829, LINC01844, LINC01849, LINC01873, LINC01874, LINC01884, LINC01885, LINC01886, LINC01888, LINC01895, LINC01902, LINC01903, LINC01907, LINC01909, LINC01910, LINC01914, LINC01915, LINC01919, LINC01923, LINC01925, LINC01926, LINC01931, LINC01932, LINC01933,
LINC01943, LINC01944, LINC01950, LINC01954, LINC01960, LINC01962, LINC01968, LINC01970, LINC01972, LINC01978, LINC01990, LINC01999, LINC02003, LINC02009, LINC02014, LINC02015, LINC02018, LINC02026, LINC02028, LINC02029, LINC02040, LINC02042, LINC02043, LINC02055, LINC02056,
LINC02068, LINC02090, LINC02093, LINC02096, LINC02098, LINC02099, LINC02104, LINC02105, LINC02112, LINC02118, LINC02120, LINC02122, LINC02126, LINC02130, LINC02135, LINC02139, LINC02142, LINC02145, LINC02154, LINC02159, LINC02166, LINC02168, LINC02172, LINC02175, LINC02192,
LINC02202, LINC02205, LINC02209, LINC02210, LINC02210-CRHR1, LINC02213, LINC02223, LINC02226, LINC02243, LINC02245, LINC02251, LINC02257, LINC02259, LINC02261, LINC02263, LINC02265, LINC02273, LINC02274, LINC02276, LINC02280, LINC02284, LINC02287, LINC02288, LINC02289, LINC02292,
LINC02293, LINC02316, LINC02321, LINC02324, LINC02328, LINC02331, LINC02338, LINC02343, LINC02345, LINC02356, LINC02360, LINC02361, LINC02366, LINC02371, LINC02377, LINC02380, LINC02387, LINC02388, LINC02392, LINC02403, LINC02404, LINC02410, LINC02424, LINC02426, LINC02429,
LINC02432, LINC02434, LINC02440, LINC02449, LINC02453, LINC02454, LINC02458, LINC02464, LINC02473, LINC02476, LINC02482, LINC02499, LINC02506, LINC02509, LINC02511, LINC02517, LINC02518, LINC02522, LINC02524, LINC02525, LINC02532, LINC02541, LINC02542, LINC02547, LINC02550,
LINC02561, LINC02569, LINC02572, LINC02577, LINC02579, LINC02593, LINC02608, LINC02610, LINC02611, LINC02613, LINC02614, LINC02615, LINC02620, LINC02631, LINC02643, LINC02652, LINC02669, LINC02676, LINC02679, LINC02681, LINC02709, LINC02714, LINC02716, LINC02721, LINC02722,
LINC02724, LINC02725, LINC02731, LINC02733, LINC02739, LINC02742, LINC02749, LINC02753, LINC02756, LINC02757, LINC02762, LINC02772, LINC02774, LINC02777, LINC02783, LINC02790, LINC02798, LINC02800, LINC02815, LINC02828, LINC02831, LINC02843, LINC02845, LINC02846, LINC02848,
LINC02851, LINC02863, LINC02868, LINC02870, LINC02873, LINC02875, LINC02880, LINC02882, LINC02884, LINC02889, LINC02897, LINC02898, LINC02901, LINC02902, LINC02909, LINC02914, LINC02915, LINC02932, LINC02941, LINC02944, LINC02950, LINC02951, LINC02953, LINC02957, LINC02958,
LINC02965, LINC02971, LINC02980, LINC02981, LINC02983, LINC02984, LINC02985, LINC02987, LINC02997, LINC03002, LINC03007, LINC03008, LINC03009, LINC03011, LINC03012, LINC03013, LINC03014, LINC03015, LINC03023, LINC03033, LINC03048, LINC03050, LINC03051, LINC03052, LINC03062,
LINC03070, LINC03078, LINC03099, LINC03100, LINC03102, LINC03103, LINC03126, LINC03133, LINC03140, LINC03143, LINC03146, LINC03223, LINC03235, LINGO1, LINGO1-AS1, LINGO1-AS2, LINGO2, LINGO4, LINS1, LIPA, LIPC, LIPC-AS1, LIPE, LIPG, LIPH,
LIPM, LIPT1, LIPT2, LIPT2-AS1, LITAF, LIX1L, LIX1L-AS1, LLGL1, LLGL2, LLPH, LLPH-DT, LMAN1, LMAN1L, LMAN2, LMAN2L, LMBR1, LMBR1L, LMBRD1, LMBRD2, LMCD1, LMF1, LMF2, LMLN, LMNA, LMNB1,
LMNB1-DT, LMNB2, LMNTD1, LMNTD2, LMO2, LMO3, LMO4, LMO7, LMO7-AS1, LMOD1, LMTK1, LMTK2, LMTK3, LNC-LBCS, LNC-RHL1, LNCATV, LNCMB1, LNCOC1, LNCOG, LNCTAM34A, LNP1, LNPEP, LNPK, LNX1, LNX1-AS1,
LNX1-AS2, LNX2, LOC100128059, LOC100128362, LOC100128770, LOC100128993, LOC100129589, LOC100130137, LOC100130268, LOC100130357, LOC100130801, LOC100131041, LOC100131496, LOC100131785, LOC100132078, LOC100133102, LOC100133225, LOC100286962, LOC100287148, LOC100287290, LOC100288146, LOC100288416, LOC100288637, LOC100288763, LOC100289230,
LOC100289479, LOC100419046, LOC100419293, LOC100419318, LOC100419503, LOC100419513, LOC100419616, LOC100419641, LOC100419700, LOC100419713, LOC100419741, LOC100419928, LOC100420053, LOC100420083, LOC100420119, LOC100420247, LOC100420347, LOC100420385, LOC100420532, LOC100420647, LOC100420680, LOC100420801, LOC100420864, LOC100420879, LOC100420930,
LOC100420981, LOC100421116, LOC100421141, LOC100421173, LOC100421202, LOC100421259, LOC100421775, LOC100422398, LOC100422399, LOC100422418, LOC100422497, LOC100422633, LOC100505774, LOC100505782, LOC100505942, LOC100506235, LOC100506405, LOC100506474, LOC100507053, LOC100507250, LOC100507384, LOC100507562, LOC100533643, LOC100533706, LOC100533727,
LOC100652758, LOC100652967, LOC100996437, LOC100996660, LOC101060000, LOC101926907, LOC101927018, LOC101927143, LOC101927164, LOC101927188, LOC101927253, LOC101927259, LOC101927269, LOC101927344, LOC101927377, LOC101927410, LOC101927413, LOC101927468, LOC101927557, LOC101927572, LOC101927575, LOC101927588, LOC101927608, LOC101927661, LOC101927687,
LOC101927702, LOC101927727, LOC101927769, LOC101927793, LOC101927822, LOC101927839, LOC101927845, LOC101927993, LOC101928008, LOC101928053, LOC101928087, LOC101928093, LOC101928107, LOC101928188, LOC101928417, LOC101928525, LOC101928565, LOC101928708, LOC101928782, LOC101928796, LOC101928819, LOC101928893, LOC101928894, LOC101928924, LOC101928937,
LOC101928965, LOC101928994, LOC101929106, LOC101929227, LOC101929269, LOC101929270, LOC101929408, LOC101929460, LOC101929470, LOC101929494, LOC101929566, LOC101929609, LOC101929657, LOC101929698, LOC101929718, LOC102467226, LOC102546299, LOC102606466, LOC102723305, LOC102723324, LOC102723364, LOC102723544, LOC102723690, LOC102723701, LOC102723834,
LOC102724087, LOC102724323, LOC102724357, LOC102724684, LOC102724768, LOC102724877, LOC105274304, LOC105369147, LOC105369167, LOC105369187, LOC105369306, LOC105369329, LOC105369558, LOC105369728, LOC105369908, LOC105369911, LOC105370024, LOC105370047, LOC105370532, LOC105370764, LOC105370777, LOC105370792, LOC105370829, LOC105370921, LOC105370941,
LOC105371062, LOC105371083, LOC105371129, LOC105371240, LOC105371279, LOC105371508, LOC105371559, LOC105371574, LOC105371734, LOC105371773, LOC105371856, LOC105371956, LOC105372143, LOC105372165, LOC105372295, LOC105372321, LOC105372348, LOC105372424, LOC105372430, LOC105372435, LOC105372480, LOC105372703, LOC105372710, LOC105372725, LOC105372738,
LOC105372753, LOC105372988, LOC105373418, LOC105373496, LOC105373888, LOC105373953, LOC105374171, LOC105374235, LOC105374645, LOC105374780, LOC105374901, LOC105374971, LOC105375523, LOC105375556, LOC105375635, LOC105375743, LOC105375747, LOC105375826, LOC105375851, LOC105375875, LOC105375878, LOC105375903, LOC105375924, LOC105376292, LOC105376314,
LOC105376588, LOC105376713, LOC105376805, LOC105377043, LOC105377134, LOC105377329, LOC105377366, LOC105377672, LOC105378305, LOC105378482, LOC105378933, LOC105379100, LOC105379109, LOC105379230, LOC105379311, LOC105379327, LOC107984195, LOC107984643, LOC107984948, LOC107985020, LOC107985532, LOC107986178, LOC107986277, LOC107986375, LOC107986453,
LOC107986822, LOC107986951, LOC107987142, LOC110467521, LOC110467523, LOC112268136, LOC112268176, LOC112268252, LOC115308161, LOC117779438, LOC122526780, LOC122539214, LOC124900175, LOC124900179, LOC124900192, LOC124900193, LOC124900212, LOC124900217, LOC124900221, LOC124900228, LOC124900229, LOC124900237, LOC124900240, LOC124900256, LOC124900261,
LOC124900267, LOC124900268, LOC124900270, LOC124900275, LOC124900291, LOC124900304, LOC124900305, LOC124900316, LOC124900339, LOC124900361, LOC124900375, LOC124900399, LOC124900409, LOC124900410, LOC124900414, LOC124900421, LOC124900430, LOC124900436, LOC124900439, LOC124900460, LOC124900470, LOC124900473, LOC124900476, LOC124900516, LOC124900520,
LOC124900521, LOC124900533, LOC124900541, LOC124900554, LOC124900555, LOC124900557, LOC124900562, LOC124900632, LOC124900637, LOC124900886, LOC124901122, LOC124901165, LOC124901355, LOC124901405, LOC124901409, LOC124901449, LOC124901524, LOC124901582, LOC124901861, LOC124901990, LOC124901995, LOC124902062, LOC124902079, LOC124902101, LOC124902108,
LOC124902178, LOC124902453, LOC124902567, LOC124902568, LOC124902571, LOC124902596, LOC124902629, LOC124902769, LOC124902827, LOC124902847, LOC124902860, LOC124902940, LOC124903031, LOC124903037, LOC124903074, LOC124903092, LOC124903372, LOC124903387, LOC124903413, LOC124903416, LOC124903418, LOC124903420, LOC124903422, LOC124903523, LOC124903587,
LOC124903629, LOC124903667, LOC124903808, LOC124903852, LOC124903931, LOC124903956, LOC124904039, LOC124904048, LOC124904154, LOC124904242, LOC124904441, LOC124904542, LOC124904544, LOC124904546, LOC124904553, LOC124904585, LOC124904613, LOC124904631, LOC124904642, LOC124904686, LOC124904695, LOC124904769, LOC124904795, LOC124904863, LOC124904890,
LOC124905013, LOC124905040, LOC124905067, LOC124905119, LOC124905134, LOC124905150, LOC124905176, LOC124905293, LOC124905716, LOC124906013, LOC124906140, LOC124906145, LOC124906209, LOC124906346, LOC124906347, LOC124906348, LOC124906712, LOC124906892, LOC124907725, LOC124907760, LOC124907880, LOC124907978, LOC124908064, LOC124909376, LOC124909383,
LOC124909425, LOC124909446, LOC127814295, LOC283299, LOC284788, LOC284798, LOC285638, LOC285804, LOC388282, LOC389199, LOC389602, LOC390332, LOC400026, LOC400347, LOC400622, LOC613206, LOC644335, LOC646012, LOC646548, LOC646665, LOC729732, LOC730098, LOC730338, LOC730668, LOC791091,
LOC93429, LOH12CR2, LOLI1, LONP1, LONP2, LONRF1, LONRF3, LOX, LOXL1, LOXL1-AS1, LOXL2, LOXL2-AS1, LOXL3, LPAL2, LPAR1, LPAR2, LPAR5, LPAR6, LPCAT2, LPCAT3, LPCAT4, LPGAT1, LPGAT1-AS1, LPIN1, LPIN2,
LPIN3, LPL, LPP, LPP-AS2, LPXN, LRATD1, LRATD2, LRBA, LRCH1, LRCH3, LRCH4, LRCOL1, LRFN4, LRG1, LRIF1, LRIG1, LRIG2, LRIG2-DT, LRIG3, LRIG3-DT, LRMDA, LRP1, LRP1-AS, LRP10, LRP11,
LRP11-AS1, LRP12, LRP2, LRP2BP, LRP3, LRP4, LRP4-AS1, LRP5, LRP5L, LRP6, LRP8, LRPAP1, LRPPRC, LRR1, LRRC1, LRRC14, LRRC15, LRRC2, LRRC2-AS1, LRRC20, LRRC23, LRRC25, LRRC27, LRRC28, LRRC32,
LRRC32-AS1, LRRC36, LRRC37A3, LRRC37A5P, LRRC37B, LRRC4, LRRC40, LRRC41, LRRC42, LRRC43, LRRC45, LRRC46, LRRC47, LRRC49, LRRC4C, LRRC51, LRRC52-AS1, LRRC56, LRRC57, LRRC58, LRRC59, LRRC61, LRRC63, LRRC7, LRRC71,
LRRC73, LRRC74A, LRRC74B, LRRC75B, LRRC77P, LRRC78P, LRRC8A, LRRC8B, LRRC8C, LRRC8D, LRRC8E, LRRCC1, LRRD1, LRRFIP2, LRRIQ1, LRRIQ3, LRRK1, LRRK2, LRRN3, LRRN4, LRRN4CL, LRRTM2, LRRTM4-AS1, LRSAM1, LRTM1,
LRWD1, LSAMP, LSG1, LSM1, LSM10, LSM11, LSM12, LSM14A, LSM14B, LSM2, LSM4, LSM5, LSM6, LSM7, LSM8, LSP1, LSP1P2, LSR, LSS, LTA4H, LTAP1, LTB, LTB4R, LTB4R2, LTBP1,
LTBP2, LTBP3, LTBP4, LTBR, LTC4S, LTK, LTN1, LTO1, LTV1, LUADT1, LUARIS, LUC7L, LUC7L2, LUC7L3, LUCAT1, LUM, LURAP1L, LURAP1L-AS1, LUZP1, LUZP4P1, LXN, LY6G5C, LY6G6D, LY6K, LY6S-AS1,
LY86, LY86-AS1, LY9, LY96, LYAR, LYG2, LYL1, LYN, LYNX1, LYPD1, LYPD2, LYPD3, LYPD5, LYPD6, LYPLA1, LYPLA2, LYPLAL1, LYPLAL1-DT, LYRM1, LYRM2, LYRM4, LYRM7, LYRM9, LYSET, LYSMD1,
LYSMD3, LYSMD4, LYST, LYVE1, LYZ, LYZL2, LYZL4, LYZL6, LZIC, LZTFL1, LZTR1, LZTS1, LZTS2, LZTS3, M1AP, M6PR, MAB21L3, MAB21L4, MACC1, MACF1, MACIR, MACO1, MACROD1, MACROD2, MACROH2A1,
MAD1L1, MAD2L1, MAD2L1BP, MAD2L2, MADCAM1, MADD, MAEA, MAEL, MAF, MAF1, MAFA, MAFA-AS1, MAFB, MAFF, MAFG, MAFG-AS1, MAFK, MAFTRR, MAG, MAGEB2, MAGED1, MAGED2, MAGEE1, MAGEF1, MAGEH1,
MAGI1-AS1, MAGI2, MAGI2-AS3, MAGI3, MAGIX, MAGOH, MAGOH-DT, MAGOHB, MAGT1, MAIP1, MAJIN, MAK, MAK16, MAL, MAL2, MALAT1, MALRD1, MALRD1-AS1, MALSU1, MALT1, MALT1-AS1, MAMDC2, MAMDC2-AS1, MAMDC4, MAML1,
MAML2, MAML3, MAMLD1, MAN1A1, MAN1A2, MAN1B1, MAN1B1-DT, MAN1C1, MAN2A1, MAN2A2, MAN2B1, MAN2B2, MAN2C1, MANBA, MANBAL, MANCR, MANEA-DT, MANEAL, MANF, MANSC1, MAP1A, MAP1B, MAP1LC3A, MAP1LC3B, MAP1LC3B2,
MAP1S, MAP2K1, MAP2K2, MAP2K3, MAP2K4, MAP2K4P1, MAP2K5, MAP2K6, MAP2K7, MAP3K10, MAP3K11, MAP3K12, MAP3K13, MAP3K14, MAP3K2, MAP3K2-DT, MAP3K20, MAP3K20-AS1, MAP3K21, MAP3K3, MAP3K4, MAP3K4-AS1, MAP3K5, MAP3K5-AS1, MAP3K6,
MAP3K7, MAP3K7CL, MAP3K8, MAP3K9, MAP3K9-DT, MAP4, MAP4K1, MAP4K2, MAP4K3, MAP4K3-DT, MAP4K4, MAP4K5, MAP6, MAP7D1, MAP7D2, MAP7D3, MAP9, MAPDA, MAPK1, MAPK10, MAPK10-AS1, MAPK12, MAPK13, MAPK14, MAPK1IP1L,
MAPK3, MAPK4, MAPK6, MAPK6-DT, MAPK7, MAPK8, MAPK8IP1, MAPK8IP3, MAPK9, MAPK9-DT, MAPKAP1, MAPKAPK3, MAPKAPK5, MAPKAPK5-AS1, MAPKBP1, MAPRE1, MAPRE2, MAPRE3, MAPT, MAPT-IT1, MARCHF1, MARCHF10, MARCHF10-AS1, MARCHF2, MARCHF3,
MARCHF4, MARCHF5, MARCHF6, MARCHF6-DT, MARCHF7, MARCHF8, MARCHF9, MARCKS, MARCKSL1, MARCO, MARCOL, MARF1, MARK1, MARK2, MARK2P19, MARK2P4, MARK3, MARK4, MARS1, MARVELD1, MARVELD3, MASCRNA, MASP1, MAST1, MAST2,
MAST3, MAST4, MASTL, MAT1A, MAT2A, MAT2B, MATCAP1, MATCAP2, MATN1, MATN1-AS1, MATN2, MATR3, MAU2, MAVS, MAX, MAZ, MB, MBD1, MBD2, MBD3, MBD3L1, MBD4, MBD5, MBD6, MBIP,
MBLAC1, MBLAC2, MBNL1, MBNL1-AS1, MBNL2, MBNL3, MBOAT1, MBOAT2, MBOAT4, MBOAT7, MBP, MBTD1, MBTPS1, MBTPS2, MC1R, MC2R, MC5R, MCAM, MCAT, MCC, MCCC1, MCCC2, MCEE, MCF2L, MCF2L2,
MCF2L2P1, MCFD2, MCIDAS, MCL1, MCM10, MCM2, MCM3, MCM3AP, MCM3AP-AS1, MCM4, MCM5, MCM6, MCM7, MCM8, MCM8-AS1, MCM9, MCMBP, MCMDC2, MCOLN1, MCPH1, MCPH1-DT, MCRIP1, MCRIP2, MCRS1, MCTP1,
MCTP2, MCTS1, MCTS2, MCU, MCUB, MCUR1, MDC1, MDFI, MDFIC, MDH1, MDH1B, MDH2, MDK, MDM2, MDM4, MDN1, MDP1, MDS2, ME1, ME2, ME3, MEA1, MEAF6, MEAK7, MECOM,
MECP2, MECR, MED1, MED10, MED11, MED12, MED12L, MED13, MED13L, MED14, MED15, MED16, MED17, MED18, MED19, MED20, MED21, MED22, MED23, MED24, MED25, MED26, MED27, MED28, MED28-DT,
MED28P3, MED29, MED30, MED31, MED4, MED6, MED7, MED8, MED9, MEDAG, MEF2A, MEF2C, MEF2C-AS1, MEF2D, MEFV, MEG3, MEGF11, MEGF6, MEGF8, MEGF9, MEI1, MEIOB, MEIS1, MEIS1-AS2, MEIS2,
MELK, MELTF, MEMO1, MEN1, MEOX1, MEP1B, MEPCE, MESD, MESP1, MESP2, MEST, MET, METAP1, METAP1D, METAP2, Metazoa_SRP, METRN, METRNL, METTL1, METTL13, METTL14, METTL14-DT, METTL15, METTL16, METTL17,
METTL18, METTL21A, METTL21C, METTL23, METTL25, METTL25B, METTL26, METTL27, METTL2A, METTL2B, METTL3, METTL4, METTL5, METTL6, METTL8, METTL9, MEX3A, MEX3B, MEX3C, MFAP1, MFAP2, MFAP3, MFAP4, MFAP5, MFF,
MFF-DT, MFGE8, MFHAS1, MFN1, MFN2, MFNG, MFSD1, MFSD11, MFSD12, MFSD2A, MFSD2B, MFSD6, MFSD8, MGA, MGAT1, MGAT2, MGAT3, MGAT3-AS1, MGAT4A, MGAT4B, MGAT5, MGAT5B, MGC27382, MGLL, MGME1,
MGP, MGRN1, MGST1, MGST2, MGST3, MHENCR, MIA, MIA2, MIA2-AS1, MIA3, MIAT, MIATNB, MIB1, MIB2, MICA, MICAL1, MICAL2, MICAL3, MICALL1, MICALL2, MICB, MICOS10, MICOS10-DT, MICOS13, MICU1,
MICU2, MID1, MID1IP1, MID2, MIDEAS, MIDEAS-AS1, MIDN, MIEF1, MIEF2, MIEN1, MIER1, MIER2, MIF, MIF4GD, MIF4GD-DT, MIGA1, MIGA2, MIIP, MILIP, MILR1, MIMS1, MIMT1, MINCR, MINDY1, MINDY2,
MINDY2-DT, MINDY3, MINDY4, MINK1, MINPP1, MIOS, MIOX, MIPEP, MIPEPP3, MIPOL1, MIR1-1HG, MIR100HG, MIR105-2, MIR106B, MIR107, MIR1183, MIR1205, MIR1206, MIR1207, MIR1208, MIR1228, MIR124-1HG, MIR124-2HG, MIR1245B, MIR1249,
MIR1250, MIR1252, MIR1255A, MIR1258, MIR125B1, MIR1260B, MIR1267, MIR1269B, MIR1270, MIR1273C, MIR1276, MIR128-1, MIR1284, MIR1288, MIR1289-1, MIR1293, MIR1302-3, MIR1302-7, MIR130AHG, MIR132, MIR1322, MIR133A1HG, MIR137HG, MIR138-2, MIR142HG,
MIR145, MIR146B, MIR152, MIR153-1, MIR1538, MIR154, MIR155HG, MIR17HG, MIR181A2HG, MIR1827, MIR185, MIR188, MIR191, MIR1915, MIR1915HG, MIR193A, MIR193B, MIR193BHG, MIR194-1, MIR199A1, MIR199A2, MIR199B, MIR200CHG, MIR203A, MIR204,
MIR205HG, MIR210, MIR210HG, MIR211, MIR2113HG, MIR2117HG, MIR212, MIR219A1, MIR22HG, MIR23A, MIR25, MIR2681, MIR27A, MIR298, MIR301A, MIR301B, MIR30A, MIR30B, MIR3115, MIR3120, MIR3122, MIR3124, MIR3128, MIR3142HG, MIR3143,
MIR3154, MIR3157, MIR3158-1, MIR3163, MIR3165, MIR3178, MIR3180-5, MIR3181, MIR3185, MIR3188, MIR3189, MIR3190, MIR3195, MIR3199-1, MIR3199-2, MIR3200, MIR3202-2, MIR320A, MIR345, MIR34C, MIR3609, MIR3611, MIR3613, MIR3619, MIR3621,
MIR3622B, MIR3646, MIR3649, MIR3651, MIR3659HG, MIR3661, MIR3667HG, MIR3678, MIR3681HG, MIR3684, MIR3690, MIR3692, MIR374B, MIR375, MIR378A, MIR378D2HG, MIR3912, MIR3913-1, MIR3914-1, MIR3921, MIR3925, MIR3926-2, MIR3928, MIR3929, MIR3934,
MIR3935, MIR3936, MIR3945, MIR3945HG, MIR3973, MIR3978, MIR421, MIR4251, MIR4252, MIR4258, MIR4274, MIR4276, MIR4278, MIR4279, MIR4287, MIR4289, MIR4290, MIR4293, MIR4295, MIR4296, MIR4298, MIR4300HG, MIR4307HG, MIR4309, MIR4312
